Relations of Homo sapiens KY in curated interaction databases, through Pathway Commons

KY interacts with FLNC (BIND/HPRD) [PMID 15385448]; IGFN1 (BIND) [PMID 15385448]; MYBPC1 (BIND) [PMID 15385448]; RNF123 (BioGRID) [PMID 29676528]; TTN (BIND) [PMID 15385448]; ZNF2 (BIND) [PMID 15385448].